Organism: Homo sapiens
Source: MSigDB 2026.2.Hs, GO biological process

Members (23):
- G6PD (glucose-6-phosphate dehydrogenase)
- CTDP1 (CTD phosphatase 1)
- TP73 (tumor protein p73)
- PAK1 (p21 (RAC1) activated kinase 1)
- PPARA (peroxisome proliferator activated receptor alpha)
- NOG (noggin)
- RGS4 (regulator of G protein signaling 4)
- YY1 (YY1 transcription factor)
- RBP4 (retinol binding protein 4)
- MIR25 (microRNA 25)
- GSK3A (glycogen synthase kinase 3 alpha)
- MIR199A1 (microRNA 199a-1)
- RGS2 (regulator of G protein signaling 2)
- MIR200B (microRNA 200b)
- CAV3 (caveolin 3)
- TOMM70 (translocase of outer mitochondrial membrane 70)
- TBX5 (T-box transcription factor 5)
- MIR1-1 (microRNA 1-1)
- MIR199B (microRNA 199b)
- KCNK2 (potassium two pore domain channel subfamily K member 2)
- VGLL4 (vestigial like family member 4)
- MIR873 (microRNA 873)
- FOXP1 (forkhead box P1)

Set: GOBP_NEGATIVE_REGULATION_OF_CARDIAC_MUSCLE_TISSUE_GROWTH
negative regulation of cardiac muscle tissue growth
Exact source: GO:0055022
